TCEA2
Homo sapiens, miEAA, miRTarBase mature

microRNAs (2):
hsa-miR-17-5p hsa-miR-18a-5p
